CLP1 (Homo sapiens): relations recorded in curated interaction databases

CLP1 interacts with AMMECR1 (IntAct/BioGRID) [PMID 26186194, 28514442]; APP (BioGRID) [PMID 21832049]; AR (IntAct/BioGRID) [PMID 33640491]; CAPRIN1 (HPRD) [PMID 11060040]; CDKN2AIP (BioGRID) [PMID 33961781]; CEP164 (IntAct/BioGRID) [PMID 32296183]; CPSF2 (BioGRID) [PMID 11060040]; CPSF3 (HPRD) [PMID 11060040]; CPSF6 (BioGRID/HPRD) [PMID 11060040]; CPSF7 (BioGRID) [PMID 11060040]; CREB3 (BioGRID) [PMID 11384994]; DAGLB (IntAct/BioGRID) [PMID 32296183]; DHRS2 (IntAct/BioGRID) [PMID 30021884]; EFNA2 (BioGRID) [PMID 33961781]; ENG (IntAct/BioGRID) [PMID 31540324]; ESR1 (IntAct/BioGRID) [PMID 31527615]; ESR2 (BioGRID) [PMID 29509190]; FGF16 (IntAct/BioGRID) [PMID 32296183]; FTO (IntAct/BioGRID) [PMID 32296183]; GREB1L (BioGRID) [PMID 33961781]; HCFC1 (BioGRID) [PMID 11384994]; HDAC1 (BioGRID) [PMID 34709266]; HIF1A (BioGRID) [PMID 27320910]; HMCN1 (BioGRID) [PMID 26344197]; IDS (BioGRID) [PMID 33961781].
CLP1 interacts with KDM1A (BioGRID) [PMID 34709266]; KLK5 (BioGRID) [PMID 33961781]; MAGEA11 (BioGRID) [PMID 31980388]; MBLAC1 (IntAct/BioGRID) [PMID 28514442]; MEOX2 (BioGRID) [PMID 32296183]; MESD (IntAct/BioGRID) [PMID 32296183]; MRE11 (HPRD) [PMID 11060040]; NUDT21 (BioGRID/HPRD) [PMID 11060040]; NXF1 (BioGRID) [PMID 29395067]; PCF11 (IntAct/BioGRID) [PMID 26344197, 33961781, 35177536]; PCMT1 (IntAct/BioGRID) [PMID 32296183]; POC5 (IntAct) [PMID 35709258]; POLR2C (BioGRID) [PMID 34079125]; PPP1CA (BioGRID) [PMID 29669786]; PRKN (BioGRID) [PMID 35256949, 35509820]; PRPF8 (HPRD) [PMID 11060040]; PRR3 (IntAct/BioGRID) [PMID 32296183]; PSMB5 (IntAct/BioGRID) [PMID 32296183]; PTBP1 (HPRD) [PMID 11060040]; RCOR1 (BioGRID) [PMID 34709266]; SFPQ (HPRD) [PMID 11060040]; SIRT6 (BioGRID) [PMID 34244565]; SMC2 (HPRD) [PMID 11060040]; SMG7 (BioGRID) [PMID 29395067]; SNF8 (IntAct/BioGRID) [PMID 32296183].
CLP1 interacts with SNW1 (IntAct/BioGRID) [PMID 20467437]; SNX21 (BioGRID) [PMID 33961781]; SP7 (IntAct/BioGRID) [PMID 35140242]; SUPT5H (BioGRID) [PMID 29395067]; TACC3 (BioGRID) [PMID 33961781]; TJP1 (HPRD) [PMID 11060040]; TNRC6A (BioGRID) [PMID 28813667]; TRIM67 (BioGRID) [PMID 36215168]; TSEN15 (IntAct/BioGRID) [PMID 15109492, 28514442, 33961781]; TSEN2 (IntAct/BioGRID) [PMID 15109492, 28514442, 33961781]; TSEN34 (BioGRID) [PMID 15109492, 33961781]; TSEN54 (IntAct/BioGRID) [PMID 15109492, 32296183, 33961781]; TUBB2A (BioGRID) [PMID 33961781]; TUBB2B (BioGRID) [PMID 33961781]; U2AF1 (HPRD) [PMID 11060040]; U2AF2 (HPRD) [PMID 11060040]; XRN2 (BioGRID) [PMID 29395067]; YJU2B (IntAct/BioGRID) [PMID 32296183]; ZP3 (HPRD) [PMID 8269854].
CLP1 is in a complex with CAPRIN1 (CORUM) [PMID 11060040]; CPSF3 (CORUM) [PMID 11060040]; CPSF6 (CORUM) [PMID 11060040]; CPSF7 (CORUM) [PMID 11060040]; DHX16 (CORUM) [PMID 11060040]; ERCC3 (CORUM) [PMID 11060040]; GTF2H4 (CORUM) [PMID 11060040]; MRE11 (CORUM) [PMID 11060040]; NUDT21 (CORUM) [PMID 11060040]; PCF11 (IntAct/CORUM) [PMID 11060040, 14681455, 35177536]; PTBP1 (CORUM) [PMID 11060040]; SFPQ (CORUM) [PMID 11060040]; TJP1 (CORUM) [PMID 11060040]; TSEN15 (IntAct/CORUM) [PMID 14681455, 15109492, 17495927, 24766809, 34584079]; TSEN2 (IntAct/CORUM) [PMID 14681455, 15109492, 17495927, 24766809, 34584079]; TSEN34 (IntAct/CORUM) [PMID 14681455, 15109492, 17495927, 24766809, 34584079]; TSEN54 (IntAct/CORUM) [PMID 14681455, 15109492, 17495927, 24766809, 34584079]; U2AF1 (CORUM) [PMID 11060040]; U2AF2 (CORUM) [PMID 11060040].